Gene-disease associations from all sources, text mining included, DisGeNET
Organism: Homo sapiens

Carcinoma showing thymus-like element: S100A9, CD274
Carcinomatous ascites: FLT1, VEGFA
Cardiac Angiosarcoma: TP53, POT1
Cardiac Conduction Defect, Nonprogressive: SCN5A
Cardiac Conduction Defects: MTFMT
Cardiac Death: APOA1, BCHE
Cardiac Epithelioid Hemangioendothelioma: PECAM1
Cardiac Malformation, Cleft Lip-Palate, Microcephaly and Digital Anomalies: MEIS2
Cardiac Output, High: NPPB
Cardiac Paraganglioma: SDHB, SDHC
Cardiac Sarcoma: JAZF1
Cardiac Valvular Defect, Developmental: PLD1
Cardiac arrest in children: CALM1, CALM2, CALM3, SLITRK1
Cardiac channelopathy: SCN5A, KCNH2, KCNQ1, RYR2
Cardiac cirrhosis: AFP
Cardiac dilatation: ADAM10, OGN, TNF, ADAM15
Cardiac embolism: ZFHX3
Cardiac fibroma: PTCH1, PTCH2, SUFU, CTNNB1
Cardiac glycogenosis: APRT, MFAP1, PRKAG2
Cardiac infection: NGF, NGFR
Cardiac iron overload: GSTM1, HFE, VDR, HPGDS
Cardiac pain: CRP, DNER
Cardiac shunt: ABCC8
Cardiac steatosis: ANGPT1, TM7SF2, FGF21
Cardiac valvular dysplasia, X-linked: FLNA, MFAP4
Cardiomyocyte hypertrophy: ACTN2, DSP, GYG1
Cardiomyocyte mitochondrial proliferation: CACNA1S, RYR1
Cardiomyopathy dilated with Woolly hair and keratoderma: DSP
Cardiomyopathy in Duchenne muscular dystrophy: IL1RL1
Cardiomyopathy in other diseases classified elsewhere: PFKFB3
Cardiomyopathy, Dilated, 1AA: ACTN2
Cardiomyopathy, Dilated, 1BB: DSG2, DSG2-AS1
Cardiomyopathy, Dilated, 1CC: NEXN
Cardiomyopathy, Dilated, 1DD: RBM20
Cardiomyopathy, Dilated, 1EE: MYH6
Cardiomyopathy, Dilated, 1FF: TNNI3
Cardiomyopathy, Dilated, 1J: EYA4, TARID
Cardiomyopathy, Dilated, 1V: PSEN2
Cardiomyopathy, Dilated, 1g: TTN, TTN-AS1
Cardiomyopathy, Dilated, 1u: PSEN1
